GO term: detection of stimulus
Species: Gallus gallus
Database: Gene Ontology annotations
Description: The series of events in which a stimulus is received by a cell or organism and converted into a molecular signal.
Identifier: GO:0051606
Synonyms: stimulus detection
Parent terms: is a response to stimulus
Child terms with annotated genes: detection of external stimulus (60); detection of abiotic stimulus (60); detection of chemical stimulus (265); detection of biotic stimulus (20); detection of stimulus involved in sensory perception (271)
Aspect: biological process
Further genes annotated only to more specific terms: 332
Evidence codes: IBA biological aspect of ancestor; IEA electronic annotation

Genes annotated directly (2):
- CRTAM (cytotoxic and regulatory T-cell molecule): involved in, IEA
- CADM1 (cell adhesion molecule 1): involved in, IBA; IEA
